Organism: Homo sapiens
Source: Human Protein Atlas

Genes (21):
- AP3B1 (adaptor related protein complex 3 subunit beta 1)
- AP3D1 (adaptor related protein complex 3 subunit delta 1)
- BLOC1S3 (biogenesis of lysosomal organelles complex 1 subunit 3)
- BLOC1S5 (biogenesis of lysosomal organelles complex 1 subunit 5)
- BLOC1S6 (biogenesis of lysosomal organelles complex 1 subunit 6)
- DCT (dopachrome tautomerase)
- DTNBP1 (dystrobrevin binding protein 1)
- EDNRB (endothelin receptor type B)
- GPR143 (G protein-coupled receptor 143)
- HPS1 (HPS1 biogenesis of lysosomal organelles complex 3 subunit 1)
- HPS3 (HPS3 biogenesis of lysosomal organelles complex 2 subunit 1)
- HPS4 (HPS4 biogenesis of lysosomal organelles complex 3 subunit 2)
- HPS5 (HPS5 biogenesis of lysosomal organelles complex 2 subunit 2)
- HPS6 (HPS6 biogenesis of lysosomal organelles complex 2 subunit 3)
- LRMDA (leucine rich melanocyte differentiation associated)
- MITF (melanocyte inducing transcription factor)
- OCA2 (OCA2 melanosomal transmembrane protein)
- SLC24A5 (solute carrier family 24 member 5)
- SLC45A2 (solute carrier family 45 member 2)
- TYR (tyrosinase)
- TYRP1 (tyrosinase related protein 1)

Gene class: Albinism
